Organism: Mus musculus
Source: miEAA, miRBase Family precursor

microRNAs (2):
mmu-mir-421, mmu-mir-1264

microRNA set: mir-95
